cell adhesion
Nakaseomyces glabratus CBS 138, Gene Ontology annotations

The attachment of a cell, either to another cell or to an underlying substrate such as the extracellular matrix, via cell adhesion molecules.

Identifier: GO:0007155
Parent terms: is a cellular process
Child terms with annotated genes: cell-substrate adhesion (5); cell-cell adhesion (15)
Aspect: biological process
Evidence codes: IEA electronic annotation; IMP mutant phenotype

Genes annotated directly (5):
- HTZ1 (histone H2AZ): acts upstream of or within, IMP PMID:38743788
- HOG1 (mitogen-activated protein kinase HOG1): acts upstream of or within, IMP PMID:38743788
- CAGL0G04125g: acts upstream of or within, IEA
- EPA1 (EPA1): acts upstream of or within, IMP PMID:38743788
- EPA3 (EPA3): acts upstream of or within, IMP PMID:30348666

Further genes annotated to more specific terms (17):
AWP2, EPA6, TIR1, CAGL0I07293g, FUS3, YPS1, TIR5, EPA23, TIR3, KSS1, TIR4, TIR2, AWP14, YPS7, TIR6, CAGL0E06600g, EPA7
